Organism: Homo sapiens
Source: ChEA3 tissue library, other lower GI
Content: genes co-expressed with the factor in samples of this tissue

Co-expressed genes (300):
SLC25A46, FAM8A1, PDCD6IP, MARCHF5, TWF1, CNOT6, GABPA, PPP3R1, UBA5, CPOX, ZBTB33, KCTD9, FBXO11, ZXDB, CGGBP1, RCOR3, CHUK, UBE2D3, LYSMD3, LEMD3, BTBD1, CCNJ, PAIP1, WDR26, TMX3,
CPNE3, FBXL3, C2CD5, PPP4R3B, FAR1, ETV3, HS2ST1, TRAPPC13, MYSM1, FMR1, ATAD1, MANEA, SLC35A5, RNF139, UBA3, PRKAA1, TMED7, SOS1, MBTD1, FHIP2A, DPP8, LANCL1, RB1, MIS12, TRMT1L,
NAA30, UBQLN1, MTFR1, CD46, AGL, MIER3, RNF11, PRPF39, TAF5, USO1, SCYL2, LIG4, TNKS2, PPP3CB, MICU2, PPM1A, FBXO3, UHMK1, IGIP, DDX3X, IPO7, CH17-258A22.4, YWHAZ, ZNF12, ELMOD2,
RBM27, PHF10, NRAS, ZBTB1, ZHX1, YES1, STRN, YTHDC2, ZMPSTE24, UBL3, RANBP6, SMIM13, PUM2, MAP3K7, ZNF664, IMPACT, RBM18, BNIP2, CHIC1, ZNF770, OSBPL11, CDC50A, PAXBP1, TIGD7, ZDHHC20,
MOSPD2, SLC19A2, PNRC2, PPP2R2A, UBE4A, G3BP2, SLC30A9, PJA2, CLDN12, VAMP7, PTBP3, PLPP6, TMED2, ZBTB6, CALM2P2, AGPS, BPNT2, LAMTOR3, ZMYND11, RAB10, ZBTB26, CMTR2, RMP64, FBXO30, BMI1,
LRRC40, TMEM87B, IREB2, SLC25A40, RPRD1A, PURB, PCMTD2, DCK, SLC71A1, ZC3H7A, NDFIP1, TRAPPC6B, MAP3K2, DCUN1D4, CUL2, FAM76B, SRP9, DCLRE1A, SMIM15, MSL2, SLC25A36, PRKCI, GNPDA2, CREBZF, ORMDL1,
RAB5A, DCAF17, SNX14, STXBP3, MFAP3, TBC1D23, BBS10, SCOC, SLC35A1, TTC13, MINPP1, RRM2B, RCHY1, NXT2, TRUB1, AC069282.6, FBXO28, ZDHHC17, FKTN, SACM1L, INTS2, ZNF24, SS18, ANKRD13C, ABHD13,
ZNF25, PTPN11, ZNF146, SEL1L, PPTC7, TADA1, UBTD2, TENT2, PRKAR1A, RP11-835E18.4, ZNF655, PPP1CB, ADAM10, SLC25A24, FEM1C, SHLD2, NEDD1, C6orf120, IPO8, OPA1, GTF2A1, KLHL9, ZNF41, FEM1B, TOMM70,
SMAD4, SMARCA5, DDHD2, SLC30A6, DCUN1D1, ZBTB11, ZBTB2, SIRT1, RBAK, NFYA, FAM20B, TBC1D15, HCFC2, RNF38, TAB3, RAB14, HAUS6, DESI2, MARCHF7, USPL1, POT1, PAN3, PTAR1, VAMP4, PAX6,
PDIK1L, CLDND1, POLI, SMARCAD1, PCMTD1, ZNF700, MTMR6, RABGGTB, TBCEL, ZNF181, FASTKD3, PPP4R1L, ARF6, POLR2M, C5orf15, LATS1, MAPK8, TBK1, ALG6, TMEM263, CACNA2D1, YOD1, FBXW2, RBBP9, ZBTB41,
CBFB, EPM2AIP1, G3BP1, ETAA1, TRAPPC8, ZNF449, CARNMT1, NUFIP2, RNF146, PLEKHA8, CAPZA1, BROX, GRSF1, ZNF112, EFR3A, NUDT12, ABCE1, CEP120, MTX3, DDX6, UBA6, SRSF1, PPP4R3A, ELOCP19, CANX,
TMEM181, HNRNPU, DYNC1LI2, POLR2B, STAM2, PAQR3, LTN1, MEX3C, BRWD3, TAS2R20, RWDD4, TNPO1, UBE2G1, CTAGE7P, EDEM3, SCARB2, RAD23B, ZFP62, TASOR, GUF1, AP1G1, ARHGAP42, TTC14, RRAS2, VPS26A

Transcription factor: PRDM10 (PR/SET domain 10)
